macromolecular complex subunit organization
Homo sapiens, Harmonizome dataset GO Biological Process Annotations 2015

Any process in which macromolecules aggregate, disaggregate, or are modified, resulting in the formation, disassembly, or alteration of a macromolecular complex. (Gene Ontology, GO_0043933)

Link: http://amigo.geneontology.org/amigo/term/GO:0043933
Set type: biological process

Genes (1938):
AARS2, AASS, ABCA1, ABCA5, ABCA7, ABCG1, ABI1, ABI2, ABL1, ABL2, ABRAXAS1, ACACA, ACACB, ACAD9, ACADL, ACADS, ACAT1, ACHE, ACOT13, ACSL3, ACTA1, ACTB, ACTC1, ACTL6A, ACTL6B,
ACTN1, ACTN2, ACTN4, ACTR2, ACTR3, ACTR3B, ACTR3C, ACTR6, ACTR8, ACVRL1, ADAMTS14, ADAMTS2, ADAMTS3, ADAR, ADD1, ADD2, ADIPOQ, ADRB2, ADRM1, ADSL, AEBP2, AGFG1, AGO1, AGO2, AGO3,
AGO4, AGT, AGTR1, AHCTF1, AHNAK, AIF1, AKR1C1, ALAD, ALDH5A1, ALDOA, ALDOB, ALDOC, ALOX5AP, AMFR, ANG, ANGPT1, ANGPT4, ANGPTL4, ANLN, ANP32B, ANP32E, ANXA2, ANXA6, AP2S1, APBA1,
APBB1, APC, APCS, APOA1, APOA2, APOA5, APOB, APOC1, APOC2, APOC3, APOE, APOM, AQP11, AQP2, AQP4, AR, ARAP1, ARG1, ARHGAP6, ARHGEF10, ARHGEF2, ARID1A, ARID1B, ARID2, ARID4A,
ARID4B, ARID5B, ARL2, ARL6, ARPC1A, ARPC1B, ARPC2, ARPC3, ARPC5, ARPC5L, ARRB1, ASF1A, ASF1B, ASH1L, ASH2L, ASIC1, ASPM, ASXL1, ATAD1, ATF1, ATF2, ATF7IP, ATG16L1, ATL1, ATL2,
ATL3, ATM, ATP5IF1, ATP6V0A1, ATP6V0A2, ATP6V0A4, ATP7A, ATPAF1, ATPAF2, ATRX, ATXN2, ATXN2L, ATXN3L, ATXN7, ATXN7L3, AUNIP, AURKA, AURKAIP1, AURKB, AURKC, AXIN1, BABAM1, BABAM2, BACC1, BAD,
BAG4, BAG6, BAHD1, BAIAP2, BANP, BAP1, BAX, BAZ1A, BAZ1B, BAZ2A, BBS10, BBS12, BCAR1, BCL10, BCL2, BCOR, BCORL1, BCS1L, BICD1, BID, BIN1, BIN2, BIN3, BIRC2, BIRC3,
BIRC5, BIRC7, BIRC8, BLM, BMS1, BPTF, BRAF, BRCA2, BRCC3, BRD1, BRD2, BRD3, BRD4, BRD8, BRD9, BRDT, BRIX1, BRK1, BRMS1, BRMS1L, BRPF1, BRPF3, BUD23, C1QBP, C1QL2,
C1QTNF1, C1QTNF2, C1QTNF3, C1QTNF6, C1QTNF7, CAB39, CABIN1, CADPS, CADPS2, CALHM1, CALR, CALY, CAMK2D, CAMK2G, CAND1, CAND2, CAPG, CAPN3, CAPZA1, CAPZA2, CARD10, CARM1, CARMIL1, CASP8, CASQ1,
CASQ2, CAT, CATIP, CAV1, CAV2, CAV3, CBR4, CBX2, CBX3, CBX4, CBX6, CBX7, CBX8, CCDC39, CCDC40, CCDC88C, CCL11, CCL5, CCNB1, CCND1, CCT2, CCT3, CCT6B, CCT8, CD2AP,
CD2BP2, CD3E, CD3G, CD40, CD74, CDA, CDAN1, CDC42, CDC42EP2, CDC45, CDC73, CDH1, CDK1, CDK2, CDK4, CDKN2A, CDYL, CECR2, CELF1, CELF4, CENPA, CENPC, CENPE, CENPF, CENPH,
CENPI, CENPK, CENPL, CENPM, CENPN, CENPO, CENPP, CENPQ, CENPT, CENPU, CENPV, CENPW, CEP120, CEP126, CEP57, CEP63, CEP72, CETP, CFL1, CFL2, CHAF1A, CHAF1B, CHCHD1, CHCHD5, CHD1,
CHD1L, CHD2, CHD3, CHD4, CHD5, CHD6, CHD7, CHD8, CHD9, CHEK1, CHEK2, CHMP2A, CHMP4A, CHMP4B, CHP1, CHRAC1, CHRNA2, CHRNA3, CHRNB2, CHRNB3, CIB1, CIRBP, CKAP5, CLDN14, CLGN,
CLINT1, CLNS1A, CLOCK, CLP1, CLPP, CLRN1, CLU, CNGB1, CNOT7, COA1, COA3, COBL, COG4, COL11A1, COL11A2, COL12A1, COL14A1, COL16A1, COL1A1, COL1A2, COL2A1, COL3A1, COL5A1, COL5A2, COL5A3,
COL6A1, COL6A2, COLEC12, COPRS, CORO1A, CORO1B, COX10, COX11, COX14, COX15, COX18, COX19, CPA4, CPAP, CPSF6, CPSF7, CPT1A, CREBBP, CRIPT, CRNKL1, CRP, CRTC1, CRTC2, CRTC3, CRYAB,
CRYZ, CSNK1D, CSNK2B, CTBP1, CTCF, CTCFL, CTH, CTNNA1, CTNNB1, CTR9, CTTN, CUL3, CUL4B, CUTC, CXXC1, CYBA, CYLD, CYP1B1, DAB2, DACH1, DAP3, DAPK3, DARS1, DAXX, DBN1,
DBNL, DCAF1, DCTN2, DCTN6, DCTPP1, DCXR, DDB1, DDB2, DDIT4, DDR2, DDX1, DDX20, DDX23, DDX39B, DDX3X, DDX6, DECR1, DEK, DENR, DGAT1, DGKD, DGKH, DHPS, DHRS4, DIAPH1,
DIAPH2, DICER1, DLG1, DLG4, DLG5, DMAP1, DMD, DMTN, DNAAF1, DNAAF10, DNAAF11, DNAAF19, DNAAF2, DNAAF3, DNAAF4, DNAAF5, DNAAF6, DNAJB6, DNAJC2, DNAJC6, DNM1L, DNMT1, DNMT3A, DNMT3B, DOT1L,
DPAGT1, DPF3, DPPA3, DPT, DPY30, DPYS, DPYSL3, DR1, DRC1, DSP, DSTN, DTHD1, DTX3L, DVL1, DYNC1H1, ECT2, EED, EFL1, EGF, EHD1, EHD3, EHD4, EHMT1, EHMT2, EID2,
EIF2A, EIF2AK3, EIF2D, EIF3A, EIF3B, EIF3C, EIF3CL, EIF3D, EIF3E, EIF3F, EIF3G, EIF3H, EIF3I, EIF3J, EIF3K, EIF3L, EIF3M, EIF6, ELK4, ELOB, ELP1, ELP2, ELP3, ELP4, ELP5,
ELP6, EML1, EMP2, EMSY, ENAH, ENY2, EP300, EP400, EPC1, EPC2, EPRS1, EPS15, EPS8, ERAL1, ERMN, ESPL1, ESPN, ESR1, ETF1, EVL, EXOC8, EYA1, EYA2, EYA3, EYA4,
EZH1, EZH2, EZR, FADD, FANCA, FANCC, FARP2, FAS, FAT1, FBL, FBP1, FBXO5, FCHO1, FCHO2, FECH, FERMT2, FERMT3, FGA, FGB, FGF13, FGFRL1, FGG, FHOD3, FIGN, FIGNL1,
FIS1, FKBP1A, FKBP4, FLNA, FMN1, FMN2, FMOD, FN1, FOXA1, FOXA2, FOXA3, FOXC1, FOXC2, FOXP3, FSCN1, FSCN2, FSCN3, GADD45GIP1, GAK, GAS7, GATA1, GATAD2B, GCFC2, GCH1, GCHFR,
GEMIN2, GEMIN4, GEMIN5, GEMIN6, GEMIN7, GEMIN8, GFAP, GFI1B, GFM2, GFPT1, GHRL, GHSR, GJA1, GJA5, GJA8, GLRB, GLS, GLUL, GMNN, GNMT, GOPC, GPAA1, GPS2, GPX3, GRB2,
GRB7, GREM1, GRHPR, GRIN1, GSN, GSPT1, GSPT2, GTF2A2, GTF2H5, GTF3C4, H1-0, H1-1, H1-10, H1-2, H1-3, H1-4, H1-5, H1-6, H1-7, H1-8, H2AB1, H2AC25, H2AX, H2BC1, H2BC11,
H2BC12, H2BC13, H2BC14, H2BC15, H2BC17, H2BC18, H2BC21, H2BC26, H2BC3, H2BC5, H2BC9, H2BW1, H2BW2, H3-4, HACL1, HAO2, HASPIN, HAT1, HAUS1, HAUS2, HAUS3, HAUS4, HAUS5, HAUS6, HAUS7,
HAUS8, HBB, HBE1, HCFC1, HDAC1, HDAC10, HDAC11, HDAC2, HDAC3, HDAC4, HDAC5, HDAC6, HDAC7, HDAC8, HDAC9, HELLS, HES1, HES5, HEY2, HFE, HGSNAT, HIP1, HIPK4, HIRA, HIRIP3,
HJURP, HLA-DMB, HLA-DRA, HLA-DRB1, HLCS, HLTF, HMG20A, HMG20B, HMGA1, HMGA2, HMGB1, HMGB2, HMGB3, HMGB4, HMGCL, HMGCR, HMGN1, HMGN3, HMGN5, HMGXB4, HMOX1, HNRNPC, HOOK3, HOPX, HP1BP3,
HPRT1, HRAS, HSCB, HSF4, HSP90AA1, HSP90B1, HSPA4, HSPA8, HSPD1, HUWE1, IDE, IFT172, IFT88, IGF1R, IGHMBP2, IKZF1, IL1RAP, IL2RB, ILK, IMPDH2, ING1, ING2, ING3, ING4, ING5,
INO80, INO80B, INO80C, INPPL1, INSR, INTS13, IPO4, IQGAP2, IRAK1, IRF4, ITGB1, ITGB1BP1, ITGB3BP, ITGB5, ITPR3, JADE1, JADE2, JADE3, JAK2, JARID2, JMJD1C, JMJD6, JMY, JUP, KANSL1,
KANSL2, KANSL3, KAT14, KAT2A, KAT2B, KAT5, KAT6A, KAT6B, KAT7, KAT8, KATNA1, KATNAL1, KATNAL2, KCNA1, KCNA10, KCNA2, KCNA3, KCNA4, KCNA5, KCNA6, KCNA7, KCNAB2, KCNB1, KCNB2, KCNC1,
KCNC2, KCNC3, KCNC4, KCND1, KCND2, KCND3, KCNF1, KCNG1, KCNG2, KCNG3, KCNG4, KCNH7, KCNJ10, KCNJ12, KCNJ2, KCNQ5, KCNRG, KCNS1, KCNS2, KCNS3, KCNV1, KCNV2, KCTD1, KCTD10, KCTD11,
KCTD12, KCTD13, KCTD14, KCTD15, KCTD16, KCTD17, KCTD18, KCTD19, KCTD2, KCTD20, KCTD21, KCTD3, KCTD4, KCTD5, KCTD6, KCTD7, KCTD8, KCTD9, KDM1A, KDM1B, KDM2A, KDM2B, KDM3A, KDM3B, KDM4A,
KDM4B, KDM4C, KDM4D, KDM4E, KDM5A, KDM5B, KDM5C, KDM5D, KDM6A, KDM6B, KDM7A, KDM8, KGD4, KIF11, KIF13A, KIF14, KIF18A, KIF18B, KIF19, KIF23, KIF24, KIF2A, KIF2B, KIF2C, KIF3B,
KIF4A, KIF4B, KIF5B, KIFAP3, KIFC1, KIZ, KLC1, KLF1, KLHL12, KMT2A, KMT2B, KMT2C, KMT2D, KMT2E, KMT5A, KMT5B, KMT5C, KNL1, KNSTRN, KNTC1, KPNA3, KPTN, KRT14, KRT17, KRT20,
KRT25, KRT71, KRT9, L3MBTL1, L3MBTL2, L3MBTL3, L3MBTL4, LAMC1, LCAT, LCN2, LCP1, LDB1, LEF1, LEO1, LGI1, LIMA1, LIMD1, LIMS1, LIN7A, LIPC, LIPG, LLGL1, LMOD1, LMOD2, LMOD3,
LMX1B, LNX1, LNX2, LONP1, LOX, LOXL2, LPL, LPXN, LRP4, LRWD1, LSM14A, LUC7L, LUC7L2, LUC7L3, LUM, LZTS2, M1AP, MACROH2A1, MACROH2A2, MAD2L2, MAF1, MAGI1, MAGI2, MALT1, MAP10,
MAP2K1, MAP3K12, MAP3K7, MAP4, MAP7D3, MAP9, MAPK8IP2, MATN1, MAX, MBD2, MBD3, MBIP, MBNL1, MBTD1, MCM2, MCRS1, MCTS1, MCU, MDM2, MDM4, MDN1, ME1, MEAF6, MECP2, MED24,
MED31, MEN1, MFF, MGST1, MIA3, MICAL1, MICAL2, MICAL3, MICALL2, MICU1, MID1IP1, MIF, MIS12, MIS18A, MIS18BP1, MITF, MKKS, MKX, MLC1, MLH1, MLKL, MMP11, MNAT1, MORF4L1, MORF4L2,
MOS, MPO, MPV17L2, MRGBP, MRPL1, MRPL10, MRPL11, MRPL12, MRPL13, MRPL14, MRPL15, MRPL16, MRPL17, MRPL18, MRPL19, MRPL2, MRPL20, MRPL21, MRPL22, MRPL23, MRPL24, MRPL27, MRPL28, MRPL3, MRPL30,
MRPL32, MRPL33, MRPL34, MRPL35, MRPL36, MRPL37, MRPL38, MRPL39, MRPL4, MRPL40, MRPL41, MRPL42, MRPL43, MRPL44, MRPL46, MRPL47, MRPL48, MRPL49, MRPL50, MRPL51, MRPL52, MRPL53, MRPL54, MRPL55, MRPL58,
MRPL9, MRPS10, MRPS11, MRPS12, MRPS14, MRPS15, MRPS16, MRPS17, MRPS18A, MRPS18B, MRPS18C, MRPS21, MRPS22, MRPS23, MRPS24, MRPS25, MRPS26, MRPS27, MRPS28, MRPS30, MRPS31, MRPS33, MRPS34, MRPS35, MRPS5,
MRPS6, MRPS7, MRPS9, MRRF, MSL1, MSL2, MSL3, MSRB1, MSRB2, MT-CO3, MT3, MTA1, MTA2, MTA3, MTERF4, MTF2, MTHFR, MTIF2, MTIF3, MTM1, MTMR2, MTRF1, MTRF1L, MTRFR, MTSS1,
MUC20, MUM1, MYB, MYBL2, MYBPC3, MYC, MYH11, MYH9, MYLK, MYO1B, MYOD1, MYSM1, MZB1, NAA50, NAA60, NACC1, NACC2, NAIP, NAP1L1, NAP1L2, NAP1L3, NAP1L4, NAP1L5, NAPA, NAPB,
NAPG, NASP, NAXE, NBR1, NCBP1, NCBP2, NCK1, NCK2, NCKAP1L, NCOA1, NCOA2, NCOA3, NCOR1, NCOR2, NDC1, NDC80, NDUFAF1, NDUFAF3, NDUFAF4, NDUFAF5, NDUFAF6, NDUFAF7, NDUFS4, NDUFS5, NDUFS7,
NDUFS8, NEBL, NEDD9, NEFH, NEFL, NEFM, NEK11, NEK2, NEK6, NEK7, NF1, NFE2, NFS1, NHERF1, NHERF2, NIFK, NIP7, NLGN1, NLRC4, NLRP3, NLRP5, NOC2L, NOCT, NOD1, NOD2,
NOL3, NPM1, NPM2, NR3C1, NRG1, NRG3, NSD1, NSD2, NSD3, NSG1, NSG2, NSUN4, NTMT1, NUBPL, NUDT21, NUFIP1, NUP107, NUP133, NUP153, NUP205, NUP93, NUP98, NUPR1, OAT, OCLN,
ODAD1, ODAD2, OFD1, OGA, OGFOD1, OGT, OIP5, OLFM1, OLFM4, OOEP, OTC, OTX2, OXA1L, P2RX1, P2RX2, P2RX3, P2RX4, P2RX6, P2RX7, P3H1, P4HA1, PACSIN1, PADI2, PADI4, PAF1,
PALS2, PANX1, PANX2, PANX3, PARD3, PARD6B, PATL1, PAWR, PAX7, PAXIP1, PBRM1, PCBD1, PCBD2, PCGF1, PCGF2, PCM1, PCNT, PDCD10, PDCL, PDE4D, PDE4DIP, PDGFC, PDLIM3, PDSS1, PDSS2,
PDXP, PER1, PER2, PEX11B, PEX14, PFDN6, PFKL, PFKM, PHACTR1, PHAX, PHB1, PHC1, PHF1, PHF13, PHF19, PHF2, PHF20, PHF21A, PHF8, PIAS1, PICALM, PIH1D1, PIK3C2A, PILRB, PIM3,
PKD2L1, PKN1, PKP1, PKP2, PLA2G1B, PLA2G2A, PLA2G7, PLAGL2, PLD6, PLK2, PLK3, PLN, PLOD3, PLTP, PML, PNPT1, POGZ, POLE3, POLE4, POLQ, POLR1E, POLR2D, POMP, PPARGC1A, PPARGC1B,
PPAT, PPID, PPIH, PPM1F, PPP1R9A, PPP1R9B, PPP2CA, PPP2R1A, PPP5C, PRDM14, PRDM2, PRDM5, PRDM6, PRDM7, PRDM8, PRDM9, PREB, PREX1, PRF1, PRKAA1, PRKAA2, PRKAB1, PRKAG1, PRKCA, PRKCB,
PRKCI, PRKCZ, PRLR, PRMT1, PRMT2, PRMT3, PRMT5, PRMT6, PRMT7, PRMT8, PRND, PRNP, PROX1, PRPF19, PRPF3, PRPF31, PRPF6, PRPF8, PSIP1, PSMD10, PSMD11, PSMD5, PSMD9, PSME4, PSMG1,
PSMG2, PTBP2, PTCD3, PTK2, PTK2B, PTPA, PUM2, PXN, QPRT, RAB11A, RAB1A, RAC1, RAC2, RACGAP1, RAD51, RAD52, RAF1, RAG1, RAG2, RAMAC, RAN, RANBP9, RAP1GDS1, RB1, RBBP4,
RBBP5, RBBP7, RBL1, RBL2, RBM5, RBMX, RBMXL1, RC3H1, RCBTB1, RCC1, RCOR1, REPS2, RERE, REST, RGS14, RHOA, RHOD, RHOF, RIC3, RIMS1, RING1, RIOX1, RIPK1, RIPK3, RND1,
RNF168, RNF2, RNF20, RNF40, RNF8, RPA1, RPA2, RPA3, RPF1, RPF2, RPL10, RPL10A, RPL11, RPL12, RPL13, RPL13A, RPL14, RPL15, RPL18, RPL18A, RPL19, RPL21, RPL22, RPL23, RPL23A,
RPL24, RPL26, RPL26L1, RPL27, RPL27A, RPL28, RPL29, RPL3, RPL30, RPL31, RPL32, RPL34, RPL35, RPL35A, RPL36, RPL36A, RPL37, RPL37A, RPL38, RPL39, RPL3L, RPL4, RPL41, RPL5, RPL6,
RPL7, RPL7A, RPL8, RPL9, RPLP0, RPLP1, RPLP2, RPS10, RPS11, RPS12, RPS13, RPS14, RPS15, RPS15A, RPS16, RPS17, RPS18, RPS19, RPS2, RPS20, RPS21, RPS23, RPS24, RPS25, RPS27,
RPS27A, RPS28, RPS29, RPS3, RPS3A, RPS4X, RPS4Y1, RPS5, RPS6, RPS6KA4, RPS6KA5, RPS7, RPS8, RPS9, RPSA, RRM1, RRM2, RRP7A, RRP8, RSF1, RTF1, RUVBL1, RUVBL2, RXRA, RXRG,
RYBP, RYR3, S100A10, SAFB, SALL1, SAMHD1, SAP130, SAP18, SAP30, SAP30L, SAR1B, SART1, SART3, SATB1, SATB2, SBDS, SBF2, SCAF11, SCARA5, SCARB1, SCIN, SCMH1, SCO1, SCO2, SCUBE1,
SCUBE3, SCX, SDHAF1, SEC13, SEC16A, SEC16B, SEC23A, SEC24A, SEC24B, SEC24C, SEC24D, SEC31A, SEH1L, SEPTIN11, SEPTIN7, SEPTIN9, SERPINF2, SERPINH1, SET, SETD1A, SETD1B, SETD2, SETD3, SETD7, SETDB1,
SETDB2, SETMAR, SETSIP, SETX, SF1, SF3A1, SF3A2, SF3A3, SF3B3, SFMBT1, SFPQ, SFRP2, SFSWAP, SFTPC, SGF29, SH3BGR, SH3GLB1, SH3PXD2B, SHANK1, SHARPIN, SHH, SHKBP1, SHMT1, SHMT2, SHPRH,
SHQ1, SHROOM1, SHROOM2, SHROOM4, SIN3A, SIN3B, SIRT1, SIRT2, SIRT3, SIRT6, SIRT7, SKAP2, SKI, SKIC8, SKP1, SLAIN2, SLC1A1, SLC22A1, SLC22A6, SLC25A33, SLC2A1, SLC34A1, SLC6A1, SLC6A4, SLC7A6,
SLC7A7, SLC7A9, SLC9A1, SLU7, SMAD1, SMAD2, SMAD3, SMAD4, SMARCA1, SMARCA2, SMARCA4, SMARCA5, SMARCAD1, SMARCAL1, SMARCB1, SMARCC1, SMARCC2, SMARCD1, SMARCD2, SMARCD3, SMARCE1, SMC1A, SMC2, SMC3, SMC4,
SMNDC1, SMYD1, SMYD2, SMYD3, SNAP23, SNAP25, SNAP29, SNAP47, SNAP91, SNRNP200, SNRPB, SNRPC, SNRPD1, SNRPD2, SNRPD3, SNRPE, SNRPF, SNRPG, SNUPN, SNX2, SNX9, SOAT1, SOAT2, SOD2, SORBS1,
SORBS2, SORBS3, SOX1, SOX12, SOX15, SOX2, SOX9, SP100, SP110, SP140, SP140L, SPAG1, SPAG5, SPAG9, SPAST, SPC25, SPI1, SPICE1, SPIN1, SPIRE1, SPIRE2, SPMAP2, SPMIP6, SPP2, SPTA1,
SPTBN5, SQSTM1, SRC, SRCAP, SRF, SRP54, SRPK1, SRPK2, SRR, SRSF1, SRSF10, SRSF12, SRSF5, SRSF6, SRSF9, SS18L1, SSBP3, SSRP1, ST13, STARD9, STIL, STK11, STMN1, STMN3, STMN4,
STMND1, STOM, STOML2, STRA13, STRAP, STX2, STX4, STXBP3, SUDS3, SUN2, SUPT16H, SUPT20H, SUPT3H, SUPT4H1, SUPT5H, SUPT6H, SUPT7L, SUPV3L1, SURF1, SUV39H1, SUV39H2, SUZ12, SYCP1, SYCP3, SYNJ1,
SYT1, TACC2, TACC3, TADA1, TADA2A, TADA2B, TADA3, TAF1, TAF10, TAF12, TAF1B, TAF1L, TAF5, TAF5L, TAF6L, TAF7, TAF7L, TAF9, TAFAZZIN, TAPBP, TARBP2, TBC1D20, TBCA, TBL1X, TBL1XR1,
TBL1Y, TCAP, TCF3, TCF4, TCF7L1, TCIRG1, TCP1, TDG, TDRD3, TDRD5, TEK, TEKT2, TESPA1, TET1, TET2, TET3, TFAM, TFAP4, TFIP11, TGFB1, TGFB2, TGFBR1, TGFBR3, TGM2, TGM3,
TGS1, THG1L, TICRR, TIMM21, TK1, TLK1, TLK2, TMED10, TMED2, TMEM33, TMEM70, TMOD1, TMOD2, TMOD3, TMOD4, TMSB10, TMSB4X, TMSB4Y, TNFAIP1, TNFAIP3, TNFRSF1A, TNFRSF9, TNFSF11, TNKS, TNP1,
TNRC18, TNXB, TOP1, TOP1MT, TOR1A, TOR1B, TOR2A, TOX, TOX2, TOX3, TOX4, TP53, TP63, TP73, TPPP, TPR, TRADD, TRAF1, TRAF2, TRAF6, TRDN, TRIM16, TRIM21, TRIM22, TRIM27,
TRIM28, TRIM34, TRIM37, TRIM4, TRIM6, TRIM72, TRMT61B, TRPM8, TRPV4, TRPV5, TRRAP, TSC1, TSC2, TSPAN4, TSPY2, TSPY4, TSPY8, TSPYL1, TSPYL2, TSPYL4, TSPYL5, TSPYL6, TSR1, TSSK6, TTC17,
TTC19, TTF1, TTK, TTN, TUBA1A, TUBA1B, TUBA1C, TUBA3E, TUBA4A, TUBAL3, TUBB, TUBB1, TUBB2A, TUBB2B, TUBB3, TUBB4A, TUBB4B, TUBB6, TUBB8, TUBD1, TUBE1, TUBG1, TUBG2, TUBGCP2, TUBGCP4,
TWNK, TXNL4A, TXNL4B, TYSND1, UBA52, UBE2A, UBE2B, UBE2C, UBE2E1, UBE2N, UBE2S, UBE2U, UBN1, UBR2, UBTF, UHRF1, UIMC1, UNC13B, UPK1A, UQCC1, UQCC2, USH1C, USP15, USP16, USP21,
USP22, USP3, USP39, USP4, USP49, USP51, USP7, UTP3, UTY, UVRAG, UXS1, VAMP1, VAMP2, VAMP3, VAMP4, VAMP7, VAMP8, VASP, VCP, VCX, VIL1, VIM, VMA21, VPS4A, VPS4B,
VPS72, VRK1, VWA2, VWF, WAC, WAS, WASF1, WASF3, WASHC1, WASL, WDCP, WDHD1, WDR5, WDR77, WDR82, WHAMM, WIPF1, WIZ, WNT3A, XIAP, YEATS2, YEATS4, YTHDC1, YWHAB, ZBTB1,
ZFPM1, ZFYVE9, ZMYND10, ZMYND11, ZNF148, ZNF335, ZNF462, ZNHIT1, ZNHIT6, ZRSR2, ZW10, ZYX, ZZZ3
